Gene set: mitotic metaphase plate congression (GO:0007080)
Species: Caenorhabditis elegans
Database: WormEnrichr library GO Biological Process 2018
Set type: genes annotated to a Gene Ontology biological process

Genes (10):
- hcp-6 (Condensin-2 complex subunit hcp-6)
- him-10 (Kinetochore protein Nuf2 homolog)
- mdf-1 (uncharacterized protein)
- cdt-1 (CDT1 Geminin-binding domain-containing protein)
- csc-1 (Chromosome segregation and cytokinesis defective protein 1)
- icp-1 (Inner centromere protein ARK-binding domain-containing protein)
- npp-18 (Nucleoporin SEH1)
- ndc-80 (Kinetochore protein ndc-80)
- hcp-4 (HoloCentric chromosome binding Protein)
- smo-1 (Small ubiquitin-related modifier)
